# Leukemia_Park07_26genes

Organism: Homo sapiens
Source: GeneSigDB
Tissue: Leukemia
Study organism: Human
Platform: Custom cDNA Array
Source paper: PMID 17982622, Table11

Table I. Up-regulated genes in the GPG cell lines

Genes (17):
- AKR1C3 (aldo-keto reductase family 1 member C3)
- CFL1 (cofilin 1)
- AGTRAP (angiotensin II receptor associated protein)
- RPS27L (ribosomal protein S27 like)
- COX8A (cytochrome c oxidase subunit 8A)
- GALNT5 (polypeptide N-acetylgalactosaminyltransferase 5)
- DDX54 (DEAD-box helicase 54)
- ID1 (inhibitor of DNA binding 1)
- UCHL1 (ubiquitin C-terminal hydrolase L1)
- SLC2A10 (solute carrier family 2 member 10)
- VSIG2 (V-set and immunoglobulin domain containing 2)
- DVL3 (dishevelled segment polarity protein 3)
- LAMP1 (lysosome associated membrane protein 1)
- TDRD3 (tudor domain containing 3)
- TRIB3 (tribbles pseudokinase 3)
- RAD50 (RAD50 double strand break repair protein)
- KDELR2 (KDEL endoplasmic reticulum protein retention receptor 2)
